Organism: Homo sapiens
Source: Harmonizome dataset MW Enzyme Metabolite Associations
Set type: metabolite
Association: protein-metabolite associations from low-throughput or high-throughput metabolomics studies
Measurement: association by data aggregation

Genes (14):
ALDH2, ABAT, CNDP2, UPB1, CSAD, CNDP1, ALDH9A1, GAD2, ALDH3A1, CARNS1, ALDH3A2, ALDH7A1, ALDH1B1, GAD1

Gene list: beta-Alanine
Link: https://www.kegg.jp/entry/C00099
